# decreased potassium export

Organism: Schizosaccharomyces pombe
Source: PomBase single-locus phenotype annotations

A cellular process phenotype observed in the vegetative growth phase of the life cycle in which the export of potassium ions out of a cell occurs to a lower extent than normal.

Genes whose perturbation gives this phenotype (1):
- pzh1 (serine/threonine protein phosphatase Pzh1): pzh1delta (deletion, Substance quantification) PMID:10091581

Identifier: FYPO:0005983
Synonyms: decreased cellular potassium export; decreased potassium export during vegetative growth; decreased potassium export from cell; decreased potassium ion export; decreased potassium ion export across plasma membrane; reduced potassium export
Parent terms: is a abnormal potassium export
